# Basal epithelial cell, Prostate

Organism: Mus musculus
Source: CellMarker 2.0
Tissue: Prostate
Condition: normal

Marker genes (2):
- Itga6 (integrin alpha 6): experiment (PMID 17185413)
- Cd24a (CD24a antigen): experiment (PMID 17185413)

Cell Ontology: CL:0002231
Papers: Isolation and functional characterization of murine prostate stem cells. Proceedings of the National Academy of Sciences of the United States of America 2006 (PMID 17185413)
